Organism: Mus musculus
Source: Gene Ontology annotations
Aspect: biological process
Evidence codes: IEA electronic annotation; IMP mutant phenotype; ISO sequence orthology; ISS sequence or structural similarity

Genes annotated directly (7):
- Ascl1 (achaete-scute family bHLH transcription factor 1): involved in, IEA
- Errfi1 (ERBB receptor feedback inhibitor 1): acts upstream of or within, IMP PMID:22975324
- Garem1 (GRB2 associated regulator of MAPK1 subtype 1): acts upstream of or within, ISS PMID:36084556
- Mapk1 (mitogen-activated protein kinase 1): involved in, ISS; IEA; ISO
- Mapk3 (mitogen-activated protein kinase 3): involved in, ISS; IEA; ISO
- Spg21 (SPG21, maspardin): acts upstream of or within, IMP PMID:26978163
- Tpr (translocated promoter region, nuclear basket protein): involved in, ISS; ISO

Further genes annotated to more specific terms (48):
Inpp5k Grk2 Zfp36l1 Dusp22 Zfp36l2 Ptpn12 Gstp1 Ireb2 Arpc2 Mcm7 Eef1a1 Erbb2 Foxc1 Git1 Cad Pdpk1 Col1a1 Bloc1s6 Dab2 Ppp1r9b Stat5b Egfr Dusp3 Med1 Akt1
Syap1 Rasa1 Bag4 Cflar Plcg1 Pde8a Knstrn Erbb4 Dab2ip Fos Nucleolin Ptpn11 Cfl1 Mars1 Sox9 Iqgap1 Becn1 Snx6 Zpr1 Zfp36 Vil1 Actr3 Snai2

GO term: response to epidermal growth factor
Any process that results in a change in state or activity of a cell or an organism (in terms of movement, secretion, enzyme production, gene expression, etc.) as a result of an epidermal growth factor stimulus.
Identifier: GO:0070849
Synonyms: response to EGF stimulus; response to epidermal growth factor stimulus
Parent terms: is a response to growth factor
Child terms with annotated genes: cellular response to epidermal growth factor stimulus (50)
